GO term: spherical high-density lipoprotein particle
Species: Rattus norvegicus
Database: Gene Ontology annotations
Description: A mature high-density lipoprotein (HDL) particle, converted from discoidal HDL particles following the esterification of cholesterol in the particle by phosphatidylcholine-sterol O-acyltransferase (lecithin cholesterol acyltransferase; LCAT).
Identifier: GO:0034366
Synonyms: mature HDL; mature high-density lipoprotein particle; spherical HDL
Parent terms: is a high-density lipoprotein particle
Aspect: cellular component
Evidence codes: IBA biological aspect of ancestor; ISO sequence orthology; ISS sequence or structural similarity

Genes annotated directly (7):
- Apom (apolipoprotein M): part of, ISO
- Pon1 (paraoxonase 1): part of, ISO
- Apoc2 (apolipoprotein C2): part of, IBA; ISO
- Clu (clusterin): part of, ISS; ISO
- Apoa2 (apolipoprotein A2): part of, IBA; ISO
- Apoa1 (apolipoprotein A1): part of, ISO
- Apoc3 (apolipoprotein C3): part of, IBA; ISO
